GOMF_GLYCINE_N_ACYLTRANSFERASE_ACTIVITY
Homo sapiens, MSigDB 2026.2.Hs, GO molecular function

glycine N-acyltransferase activity

Exact source: GO:0047961

Members (6):
- GLYATL1 (glycine-N-acyltransferase like 1)
- GLYAT (glycine-N-acyltransferase)
- GLYATL1B (glycine-N-acyltransferase like 1B)
- GLYATL2 (glycine-N-acyltransferase like 2)
- BAAT (bile acid-CoA:amino acid N-acyltransferase)
- GLYATL3 (glycine-N-acyltransferase like 3)
